Organism: Caenorhabditis elegans
Source: WormEnrichr library Coexpression Predicted GO Biological Process 2018
Set type: genes predicted for the term from their co-expression with genes already linked to it

Genes (197):
rbf-1, tbc-17, unc-26, acy-1, uso-1, emb-9, apl-1, pac-1, osm-1, cdh-4, nab-1, alg-1, unc-44, hif-1, cpna-5, cdh-3, che-3, fmi-1, gbb-2, che-11, syd-1, sad-1, B0198.3, lgl-1, toca-1,
gap-2, unc-3, hpo-11, lin-2, cbp-1, par-1, ldb-1, unc-41, unc-32, lrch-1, unc-18, cam-1, daf-8, epg-5, aex-3, vab-10, mrck-1, mig-6, clec-78, myrf-2, unc-82, klc-2, sel-2, ift-139, egl-46,
lin-17, lad-2, lim-4, unc-70, unc-68, unc-5, sma-1, tol-1, madd-4, che-12, unc-16, apa-2, syg-2, zfh-2, rbc-1, tln-1, bug-1, lgc-39, hecd-1, hlb-1, grdn-1, egl-44, abts-3, mig-10, F10G7.10,
pezo-1, unc-83, ttx-1, unc-6, egl-30, sax-3, frm-1, madd-2, gcy-22, ten-1, unc-73, snf-1, unc-80, uig-1, col-76, glr-1, sup-37, lin-59, atgp-1, tub-2, qui-1, lam-2, unc-2, unc-53, jnk-1,
F14B4.1, lrk-1, afd-1, unc-86, mapk-15, rrc-1, ajm-1, zoo-1, ceh-44, nsy-1, unc-104, dgk-1, lin-14, exc-5, egl-27, lam-1, mab-20, ikb-1, stn-1, R09E10.5, acy-3, gbf-1, unc-33, zag-1, ceh-6,
zfp-1, jmjd-3.1, nhr-3, dyf-1, rpm-1, jph-1, plx-1, dys-1, plx-2, jac-1, ebax-1, egl-19, hbl-1, F10E7.9, hgap-2, dep-1, ddr-1, vab-1, nid-1, mel-11, ptp-3, spc-1, daf-3, egl-8, plc-1,
lrp-2, shn-1, F43B10.1, sea-2, unc-115, sma-9, cfi-1, daf-19, rgl-1, cnt-2, unc-79, pad-1, dlg-1, mca-3, che-2, hmr-1, vab-3, epi-1, rig-6, ssl-1, gid-2, unc-13, chd-3, egl-2, slo-1,
crb-1, kin-29, syd-2, cst-2, rin-1, let-526, mks-3, unc-10, mrp-6, syg-1, frm-3, inpp-1, F47G4.4, unc-14, gck-4, unc-36, egl-10, sax-7, exc-7, agef-1, magi-1, set-16

Gene list: regulation of cell morphogenesis involved in differentiation (GO:0010769)
